multi-organism localization
Homo sapiens, Harmonizome dataset GO Biological Process Annotations

A localization which involves another organism. (Gene Ontology, GO_1902579)

Link: http://amigo.geneontology.org/amigo/term/GO:1902579
Set type: biological process
Association: gene-biological process associations from curated gene annotations
Measurement: association by literature curation

Genes (36):
- VPS28 (VPS28 subunit of ESCRT-I)
- KPNA1 (karyopherin subunit alpha 1)
- THOC1 (THO complex subunit 1)
- UBB (ubiquitin B)
- DDX39B (DExD-box helicase 39B)
- DYNLT1 (dynein light chain Tctex-type 1)
- VPS37D (VPS37D subunit of ESCRT-I)
- NMT2 (N-myristoyltransferase 2)
- UBC (ubiquitin C)
- IFIT1 (interferon induced protein with tetratricopeptide repeats 1)
- THOC2 (THO complex subunit 2)
- VPS37B (VPS37B subunit of ESCRT-I)
- DERL1 (derlin 1)
- VPS37C (VPS37C subunit of ESCRT-I)
- EPS15 (epidermal growth factor receptor pathway substrate 15)
- THOC6 (THO complex subunit 6)
- RAN (RAN, member RAS oncogene family)
- THOC7 (THO complex subunit 7)
- THOC3 (THO complex subunit 3)
- UBA52 (ubiquitin A-52 residue ribosomal protein fusion product 1)
- CD209 (CD209 molecule)
- CAV1 (caveolin 1)
- KPNB1 (karyopherin subunit beta 1)
- TSG101 (tumor susceptibility 101)
- TAP2 (transporter 2, ATP binding cassette subfamily B member)
- KPNA3 (karyopherin subunit alpha 3)
- NUP153 (nucleoporin 153)
- RPS27A (ribosomal protein S27a)
- THOC5 (THO complex subunit 5)
- XPO1 (exportin 1)
- VPS37A (VPS37A subunit of ESCRT-I)
- TAP1 (transporter 1, ATP binding cassette subfamily B member)
- CAV2 (caveolin 2)
- CLEC4M (C-type lectin domain family 4 member M)
- TCP1 (t-complex 1)
- ALYREF (Aly/REF export factor)
